fesoterodine
Homo sapiens, DrugCentral

Targets (5):
- CHRM1 (cholinergic receptor muscarinic 1): pKi 6.393; gpcr
- CHRM2 (cholinergic receptor muscarinic 2): antagonist; mechanism of action; pKi 6.401; gpcr
- CHRM3 (cholinergic receptor muscarinic 3): antagonist; mechanism of action; pKi 6.271; gpcr
- CHRM4 (cholinergic receptor muscarinic 4): pKi 6.187; gpcr
- CHRM5 (cholinergic receptor muscarinic 5): pKi 5.979; gpcr
